Disease: idiopathic generalized epilepsy 20
Species: Xenopus tropicalis
Database: Alliance of Genome Resources disease annotations
Description: A generalized epilepsy characterized by partial epilepsy, with onset usually early in the first decade of life, that evolves to include complex partial seizures and secondary generalized tonic-clonic seizures associated with focal, and sometimes diffuse, EEG abnormalities that has material basis in compound heterozygous mutation in the ZFHX3 gene on chromosome 16q22.
Identifier: DOID:0070783
Synonyms: EIG20
Parent terms: is a autosomal recessive disease; is a Idiopathic Generalized Epilepsy
Evidence codes: IEA electronic annotation

Associated genes (1):
- zfhx3 (zinc finger homeobox 3): implicated via orthology, IEA based on ZFHX3 (Hsa)
